Phenotype: resistance to chemicals: decreased (elesclomol-Cu(II))
Species: Saccharomyces cerevisiae S288C
Database: Saccharomyces Genome Database phenotype annotations
Parent terms: is a resistance to chemicals: decreased

Genes whose perturbation gives this phenotype (189):
- AAT2: null, homozygous diploid, competitive growth PMID:22253786
- ABF2: null, homozygous diploid, competitive growth PMID:22253786
- ACO1: null, homozygous diploid, competitive growth PMID:22253786
- ADD66: null, homozygous diploid, competitive growth PMID:22253786
- AIM22: null, homozygous diploid, competitive growth PMID:22253786
- ALD2: null, homozygous diploid, competitive growth PMID:22253786
- APD1 (Apd1p): null, homozygous diploid, competitive growth PMID:22253786
- ARN1: null, homozygous diploid, competitive growth PMID:22253786
- ARO3: null, homozygous diploid, competitive growth PMID:22253786
- ASA1: null, homozygous diploid, competitive growth PMID:22253786
- ATP1: null, homozygous diploid, competitive growth PMID:22253786
- ATP10 (Atp10p): null, homozygous diploid, competitive growth PMID:22253786
- ATP11: null, homozygous diploid, competitive growth PMID:22253786
- ATP12: null, homozygous diploid, competitive growth PMID:22253786
- ATP17: null, homozygous diploid, competitive growth PMID:22253786
- ATP3: null, homozygous diploid, competitive growth PMID:22253786
- ATP7: null, homozygous diploid, competitive growth PMID:22253786
- BCS1: null, homozygous diploid, competitive growth PMID:22253786
- BEM2: null, homozygous diploid, competitive growth PMID:22253786
- BIM1: null, homozygous diploid, competitive growth PMID:22253786
- BRO1: null, homozygous diploid, competitive growth PMID:22253786
- BST1: null, homozygous diploid, competitive growth PMID:22253786
- CAJ1: null, homozygous diploid, competitive growth PMID:22253786
- CBP2: null, homozygous diploid, competitive growth PMID:22253786
- CBS1: null, homozygous diploid, competitive growth PMID:22253786
- CBS2: null, homozygous diploid, competitive growth PMID:22253786
- CBT1: null, homozygous diploid, competitive growth PMID:22253786
- CCH1: null, homozygous diploid, competitive growth PMID:22253786
- CEM1: null, homozygous diploid, competitive growth PMID:22253786
- CHS5: null, homozygous diploid, competitive growth PMID:22253786
- CIN4: null, homozygous diploid, competitive growth PMID:22253786
- CIN5: null, homozygous diploid, competitive growth PMID:22253786
- CNB1: null, homozygous diploid, competitive growth PMID:22253786
- COQ10: null, homozygous diploid, competitive growth PMID:22253786
- COQ4: null, homozygous diploid, competitive growth PMID:22253786
- COQ9: null, homozygous diploid, competitive growth PMID:22253786
- COX11: null, homozygous diploid, competitive growth PMID:22253786
- COX12: null, homozygous diploid, competitive growth PMID:22253786
- COX16 (Cox16p): null, homozygous diploid, competitive growth PMID:22253786
- COX17 (copper metallochaperone COX17): null, homozygous diploid, competitive growth PMID:22253786
- COX18: null, homozygous diploid, competitive growth PMID:22253786
- COX20: null, homozygous diploid, competitive growth PMID:22253786
- COX23: null, homozygous diploid, competitive growth PMID:22253786
- COX9: null, homozygous diploid, competitive growth PMID:22253786
- CPA1 (carbamoyl-phosphate synthase (glutamine-hydrolyzing) CPA1): null, homozygous diploid, competitive growth PMID:22253786
- CUP2 (Cup2p): null, homozygous diploid, competitive growth PMID:22253786
- CYS3: null, homozygous diploid, competitive growth PMID:22253786
- CYT1: null, homozygous diploid, competitive growth PMID:22253786
- CYT2: null, homozygous diploid, competitive growth PMID:22253786
- DEP1: null, homozygous diploid, competitive growth PMID:22253786
- DMO1: null, homozygous diploid, competitive growth PMID:22253786
- DOA1: null, homozygous diploid, competitive growth PMID:22253786
- DPC25: null, homozygous diploid, competitive growth PMID:22253786
- ECM33: null, homozygous diploid, competitive growth PMID:22253786
- EMI1: null, homozygous diploid, competitive growth PMID:22253786
- ERG3: null, homozygous diploid, competitive growth PMID:22253786
- ERG5: null, homozygous diploid, competitive growth PMID:22253786
- EUG1: null, homozygous diploid, competitive growth PMID:22253786
- FMC1: null, homozygous diploid, competitive growth PMID:22253786
- FMP46: null, homozygous diploid, competitive growth PMID:22253786
- FRE4: null, homozygous diploid, competitive growth PMID:22253786
- FUN19: null, homozygous diploid, competitive growth PMID:22253786
- FUR4: null, homozygous diploid, competitive growth PMID:22253786
- GAL11: null, homozygous diploid, competitive growth PMID:22253786
- GAS1: null, homozygous diploid, competitive growth PMID:22253786
- GGC1: null, homozygous diploid, competitive growth PMID:22253786
- GIN4: null, homozygous diploid, competitive growth PMID:22253786
- GVP36: null, homozygous diploid, competitive growth PMID:22253786
- HER2: null, homozygous diploid, competitive growth PMID:22253786
- HSP150: null, homozygous diploid, competitive growth PMID:22253786
- HSP31: null, homozygous diploid, competitive growth PMID:22253786
- HXT12: null, homozygous diploid, competitive growth PMID:22253786
- IBA57: null, homozygous diploid, competitive growth PMID:22253786
- IFM1: null, homozygous diploid, competitive growth PMID:22253786
- IML2: null, homozygous diploid, competitive growth PMID:22253786
- ISA2: null, homozygous diploid, competitive growth PMID:22253786
- MDM38: null, homozygous diploid, competitive growth PMID:22253786
- MEF2: null, homozygous diploid, competitive growth PMID:22253786
- MET5: null, homozygous diploid, competitive growth PMID:22253786
- MGM101: null, homozygous diploid, competitive growth PMID:22253786
- MGR2 (Mgr2p): null, homozygous diploid, competitive growth PMID:22253786
- MIP1: null, homozygous diploid, competitive growth PMID:22253786
- MIT1 (Mit1p): null, homozygous diploid, competitive growth PMID:22253786
- MNE1: null, homozygous diploid, competitive growth PMID:22253786
- MRC1: null, homozygous diploid, competitive growth PMID:22253786
- MRP2: null, homozygous diploid, competitive growth PMID:22253786
- MRPL11: null, homozygous diploid, competitive growth PMID:22253786
- MRPL17: null, homozygous diploid, competitive growth PMID:22253786
- MRPL22: null, homozygous diploid, competitive growth PMID:22253786
- MRPL23: null, homozygous diploid, competitive growth PMID:22253786
- MRPL27: null, homozygous diploid, competitive growth PMID:22253786
- MRPL28: null, homozygous diploid, competitive growth PMID:22253786
- MRPL31 (mitochondrial 54S ribosomal protein mL60 MRPL31): null, homozygous diploid, competitive growth PMID:22253786
- MRPL33: null, homozygous diploid, competitive growth PMID:22253786
- MRPL38: null, homozygous diploid, competitive growth PMID:22253786
- MRPL49: null, homozygous diploid, competitive growth PMID:22253786
- MRPL51 (mitochondrial 54S ribosomal protein mL43 MRPL51): null, homozygous diploid, competitive growth PMID:22253786
- MRPS16: null, homozygous diploid, competitive growth PMID:22253786
- MRPS17: null, homozygous diploid, competitive growth PMID:22253786
- MRS1: null, homozygous diploid, competitive growth PMID:22253786
- MRS2: null, homozygous diploid, competitive growth PMID:22253786
- MRX1: null, homozygous diploid, competitive growth PMID:22253786
- MSD1 (aspartate--tRNA ligase MSD1): null, homozygous diploid, competitive growth PMID:22253786
- MSE1: null, homozygous diploid, competitive growth PMID:22253786
- MSF1: null, homozygous diploid, competitive growth PMID:22253786
- MSH4: null, homozygous diploid, competitive growth PMID:22253786
- MSM1 (methionine--tRNA ligase MSM1): null, homozygous diploid, competitive growth PMID:22253786
- MSN5: null, homozygous diploid, competitive growth PMID:22253786
- MSY1: null, homozygous diploid, competitive growth PMID:22253786
- MTG2: null, homozygous diploid, competitive growth PMID:22253786
- NPP1: null, homozygous diploid, competitive growth PMID:22253786
- NUP188: null, homozygous diploid, competitive growth PMID:22253786
- NUS1 (ditrans,polycis-polyprenyl diphosphate synthase): null, homozygous diploid, competitive growth PMID:22253786
- OCA1: null, homozygous diploid, competitive growth PMID:22253786
- OCT1: null, homozygous diploid, competitive growth PMID:22253786
- OSW7: null, homozygous diploid, competitive growth PMID:22253786
- OXA1: null, homozygous diploid, competitive growth PMID:22253786
- PET117: null, homozygous diploid, competitive growth PMID:22253786
- PET123: null, homozygous diploid, competitive growth PMID:22253786
- PET130: null, homozygous diploid, competitive growth PMID:22253786
- PET309: null, homozygous diploid, competitive growth PMID:22253786
- PET494: null, homozygous diploid, competitive growth PMID:22253786
- PET54: null, homozygous diploid, competitive growth PMID:22253786
- PHO80: null, homozygous diploid, competitive growth PMID:22253786
- PMP1: null, homozygous diploid, competitive growth PMID:22253786
- POR1: null, homozygous diploid, competitive growth PMID:22253786
- POS5: null, homozygous diploid, competitive growth PMID:22253786
- PPT2: null, homozygous diploid, competitive growth PMID:22253786
- PSK1: null, homozygous diploid, competitive growth PMID:22253786
- PSY2: null, homozygous diploid, competitive growth PMID:22253786
- QCR2: null, homozygous diploid, competitive growth PMID:22253786
- QCR7: null, homozygous diploid, competitive growth PMID:22253786
- RAV2: null, homozygous diploid, competitive growth PMID:22253786
- RIM11: null, homozygous diploid, competitive growth PMID:22253786
- RNP1: null, homozygous diploid, competitive growth PMID:22253786
- RRG9: null, homozygous diploid, competitive growth PMID:22253786
- RRT8: null, homozygous diploid, competitive growth PMID:22253786
- RSM18: null, homozygous diploid, competitive growth PMID:22253786
- RSM19: null, homozygous diploid, competitive growth PMID:22253786
- RSM22: null, homozygous diploid, competitive growth PMID:22253786
- SCO1: null, homozygous diploid, competitive growth PMID:22253786
- SHY1: null, homozygous diploid, competitive growth PMID:22253786
- SLM5: null, homozygous diploid, competitive growth PMID:22253786
- SNF2: null, homozygous diploid, competitive growth PMID:22253786
- SNF7: null, homozygous diploid, competitive growth PMID:22253786
- SOD2: null, homozygous diploid, competitive growth PMID:22253786
- SOK1: null, homozygous diploid, competitive growth PMID:22253786
- SPF1: null, homozygous diploid, competitive growth PMID:22253786
- SRC1 (Src1p): null, homozygous diploid, competitive growth PMID:22253786
- SRP1: null, homozygous diploid, competitive growth PMID:22253786
- SSQ1: null, homozygous diploid, competitive growth PMID:22253786
- SXM1: null, homozygous diploid, competitive growth PMID:22253786
- SYC1: null, homozygous diploid, competitive growth PMID:22253786
- TAF3: null, homozygous diploid, competitive growth PMID:22253786
- TDA1: null, homozygous diploid, competitive growth PMID:22253786
- TDA2: null, homozygous diploid, competitive growth PMID:22253786
- TDA4: null, homozygous diploid, competitive growth PMID:22253786
- TDA9: null, homozygous diploid, competitive growth PMID:22253786
- TED1: null, homozygous diploid, competitive growth PMID:22253786
- THI80: null, homozygous diploid, competitive growth PMID:22253786
- TOM5: null, homozygous diploid, competitive growth PMID:22253786
- TOM7: null, homozygous diploid, competitive growth PMID:22253786
- TRS65: null, homozygous diploid, competitive growth PMID:22253786
- TUS1: null, homozygous diploid, competitive growth PMID:22253786
- TVS1: null, homozygous diploid, competitive growth PMID:22253786
- UBP3: null, homozygous diploid, competitive growth PMID:22253786
- UBP6: null, homozygous diploid, competitive growth PMID:22253786
- UTH1: null, homozygous diploid, competitive growth PMID:22253786
- YDL032W: null, homozygous diploid, competitive growth PMID:22253786
- YDL068W: null, homozygous diploid, competitive growth PMID:22253786
- YDL241W: null, homozygous diploid, competitive growth PMID:22253786
- YDR008C: null, homozygous diploid, competitive growth PMID:22253786
- YDR230W: null, homozygous diploid, competitive growth PMID:22253786
- YER087C-A: null, homozygous diploid, competitive growth PMID:22253786
- YGL165C: null, homozygous diploid, competitive growth PMID:22253786
- YIM2: null, homozygous diploid, competitive growth PMID:22253786
- YJL022W: null, homozygous diploid, competitive growth PMID:22253786
- YLL053C: null, homozygous diploid, competitive growth PMID:22253786
- YLR169W: null, homozygous diploid, competitive growth PMID:22253786
- YLR202C: null, homozygous diploid, competitive growth PMID:22253786
- YMR031W-A: null, homozygous diploid, competitive growth PMID:22253786
- YNR064C: null, homozygous diploid, competitive growth PMID:22253786
- YOL037C: null, homozygous diploid, competitive growth PMID:22253786
- YOL075C: null, homozygous diploid, competitive growth PMID:22253786
- YOR200W: null, homozygous diploid, competitive growth PMID:22253786
- YPK1: null, homozygous diploid, competitive growth PMID:22253786
- YPS6: null, homozygous diploid, competitive growth PMID:22253786
- YPT10: null, homozygous diploid, competitive growth PMID:22253786
- YTP1: null, homozygous diploid, competitive growth PMID:22253786
